Organism: Caenorhabditis elegans
Source: WormEnrichr library Phenotypes WormBase 2018
Set type: genes associated with a phenotype

Genes (15):
- arx-2 (Actin-related protein 2)
- arx-3 (Actin-related protein 2/3 complex subunit)
- arx-4 (putative actin-related protein 2/3 complex subunit 2)
- cyk-1 (WAPL domain-containing protein)
- dsh-2 (DiSHevelled related)
- emb-3
- F56A11.6 (uncharacterized protein)
- gex-2 (Cytoplasmic FMR1-interacting protein homolog)
- gsk-3 (Glycogen synthase kinase-3)
- mel-28 (Protein mel-28)
- mig-5 (Segment polarity protein dishevelled homolog mig-5)
- mom-2 (Protein mom-2)
- mom-5 (Protein mom-5)
- sas-4 (Spindle assembly abnormal protein 4)
- spd-2 (Spindle-defective protein 2)

Gene list: embryonic cell organization biogenesis variant WBPhenotype:0000764
